Organism: Homo sapiens
Source: CellMarker 2.0
Tissue: Brain
Condition: Pituitary neuroendocrine tumor

Marker genes (1):
- POU1F1 (POU class 1 homeobox 1): experiment (PMID 33908609)

Cell type: Somatotroph cell, Brain, Pituitary neuroendocrine tumor
Papers: Single-cell transcriptome and genome analyses of pituitary neuroendocrine tumors. Neuro-oncology 2021 (PMID 33908609)
